Organism: Homo sapiens
Source: Enrichr library DepMap WG CRISPR Screens Broad CellLines 2019
Set type: genes whose CRISPR knockout reduces the fitness of a cancer cell line
Resource: https://depmap.org/

Genes (434):
AAAS ABHD13 ACACA ACHE ACOT12 ADAT3 AGO1 AIF1L AJM1 ALX3 AMD1 ANKRD11 ANKRD17 ANKRD24 ANKS6 APC ARHGAP9 ARHGEF7 ARID1B ARID2 ARID3A ARID4A ARMC5 ARMC6 ASB6
ASH1L ASNS ATP13A1 ATP23 ATP5PB ATP5PO BCCIP BHLHA15 BICDL2 BLTP2 BOLA2 BRAT1 BRPF1 BTBD9 BTF3 C16orf86 C16orf95 C16orf96 C19orf44 C19orf67 C8orf33 CAPS CARM1 CARS2 CBLN1
CCDC107 CCDC78 CCNE1 CD1D CD2BP2 CDCA3 CDH15 CDH26 CDH5 CDK10 CDK13 CDRT15P3 CEBPB CENPF CENPL CERCAM CFAP97D1 CHAMP1 CHLSN CHRND CHTF18 CIAO2A CIZ1 CLCC1 CLDND1
CLPTM1 CLUH COG7 COP1 COX18 COX6B1 CS CSF3R CTAGE9 CTBP2 CTDNEP1 CTNNA1 CUL7 DBNDD1 DDX19B DGCR6 DIAPH1 DIAPH3 DIDO1 DIP2B DLD DLG5 DNAJA1 DNM1 DNMT1
DPF2 DPPA3 DPPA5 DPY30 DRC4 DROSHA DTD2 E2F1 E2F3 EAF1 EBI3 ECT2L EGLN1 EHMT1 ELMO2 ELOF1 ELOVL1 ENPP7 EPC1 EXOC2 FAAP100 FAAP20 FAM219A FAM229A FANCM
FASN FBP1 FBXW11 FDFT1 FDX1 FECH FLII FNDC10 FOXL2 FRG1 GALE GATA3 GATAD2A GCSH GDI2 GFPT1 GLRX3 GNAQ GOLGA2 GOLGA6L10 GOLGA6L6 GPI GPX2 GRIN2A GRIN2D
GSC2 GTF2F1 GZMH H2BC21 H3-3B H3-5 HAO2 HAPLN2 HAUS2 HCN2 HCRTR1 HNRNPA0 HNRNPA2B1 HOXD13 HSD11B1L HSD11B2 IDH1 IER5L IGFBP3 ILK INO80B INS IPO5 IPPK ITGAV
JPH4 KCNG4 KCTD10 KHDRBS1 KLF16 KLF5 KLHDC8A KLK10 KMT2B KMT5A KPNA6 KRAS KRT17 KRT18 KRTAP9-2 LCE1E LCN10 LCN6 LCN8 LEMD2 LEMD3 LENG1 LIAS LIMS1 LINC02875
LIPT1 LMO4 LSM10 LTB4R2 LUC7L2 LY6K MAEA MAP2K7 MAPRE1 MARCHF9 MAST3 MBTD1 MCRS1 MDC1 MECOM MECR MED27 MED31 MEMO1 MIEN1 MIMS1 MINDY2 MPP3 MRM2 MRPL1
MRPL22 MRPL46 MRPS30 MRTFA MXRA7 MYG1 MZF1 NAGLU NARS2 NCOA4 NCOA6 NDUFA5 NDUFAF1 NDUFAF7 NDUFC2 NDUFS1 NDUFS3 NDUFS8 NFATC2IP NFE2 NFYA NIPBL NKX2-5 NOTO NPIPA5
NSD1 NT5C3B OGFR OPA1 OR1E2 OR2A1 OR4F16 OR4S1 OR7G2 OR7G3 PABIR1 PAGR1 PALM PAX8 PAXIP1 PCM1 PDK2 PDS5A PDZK1IP1 PEX26 PGBD2 PGPEP1 PHKG1 PI4KB PIGS
PILRB PKN2 PKN3 PLEKHG4B PNISR POLE3 POLQ POLR1G PPP2R2A PPP6R2 PRAMEF17 PRAMEF5 PRDM7 PRKACG PRKCI PROCA1 PRODH PRPF39 PTMA PTRH1 PYURF RAB26 RABL2B RANBP1 RBM23
RBM33 RBM34 RBSN REXO2 RFC1 RFX5 RHBDF1 RHBDL1 RHEB RHPN1 RIF1 RNF41 RPE65 RPIA RPL13A RPL22L1 RPL26L1 RPS10 RPS26 RPUSD3 RPUSD4 RRAD RRAGD RREB1 SACK1D
SAMD4B SBSN SCAF1 SCRN2 SET SETD5 SGPP1 SH3GLB2 SLBP SLC25A1 SLC25A19 SLC25A25 SLC25A28 SLC2A1 SLC30A9 SLC35F3 SLC35G6 SLC68A1 SMARCA4 SMIM7 SMUG1 SNRPB2 SP1 SP2 SPAG4
SPDYE1 SPMIP6 SPRYD4 SPTSSA SRRD ST20 STRA13 SUCO TAF12 TAF13 TAF1A TAF3 TALDO1 TBP TEAD3 TEAD4 TEF THUMPD2 TIMMDC1 TM2D2 TMEM127 TMEM201 TMEM208 TMEM82 TOP1MT
TPH2 TPM2 TRIM28 TRIP6 TRIT1 TRNP1 TUBB4A TUBB4B TULP1 TWF2 UBE2C UBE2Q1 UBE2S UGCG ULBP3 UMPS UNC119 UPF3A UROS USH1G USP1 USP17L5 USP19 UTP6 UXS1
VCPIP1 VPS37B VSIG10L VWA1 WDR38 WDR48 WDR54 WDR62 WDR83 WDR83OS WDR88 WRN XPA XPR1 XYLT2 YAP1 YWHAE YWHAZ ZBTB12 ZBTB34 ZBTB39 ZDHHC7 ZFR ZIC2 ZNF133
ZNF283 ZNF335 ZNF469 ZNF593 ZNF658 ZNF771 ZNF79 ZNF793 ZZZ3

Gene set: JHUEM-1
